Prosthesis Loosening
Homo sapiens, DisGeNET, all sources

UMLS: C0033587
Class: Disease or Syndrome

Score below 0.1, mostly text-mined (6):
SIRT1, BGLAP, MYD88, SUMO1, TNFSF11, PRG4
